Organism: Homo sapiens
Source: ChEA3 tissue library, all tissues
Content: genes co-expressed with the factor in samples of this tissue

Co-expressed genes (300):
NCOA2, RAD23B, ZNF561, NUFIP2, HUWE1, FAM168B, BLTP2, ZFP91, AFF4, HNRNPUL1, TRIP12, DDX17, KDM5C, HNRNPL, SUPT6H, CLTC, HNRNPUL2, PPP3R1, UBR4, IPO7, TRRAP, PRRC2A, ARHGAP35, ANKRD52, PTPN11,
TRAPPC10, UBP1, SP1, MPRIP, ASH1L, TCF20, SRRM2, HTT, ATXN1L, PRPF8, DYNC1H1, UBQLN1, SMCR8, EIF4G1, WNK1, GPR107, GNB1, YWHAG, ESYT2, CDC42BPB, BRD2, ATP13A3, UPF1, STRN, SEC16A,
TRIO, NUP153, HSPA9, ATXN7L3, UBE3C, HDLBP, FAM120A, WDR82, NSD1, PRRC2B, HDGF, NOP9, RNF169, TAF1, PANK3, RALGAPB, GTF2I, PIP5K1A, EIF3B, CHD3, DYNLL2, AKT1, TM9SF3, ZDHHC5, GANAB,
PPTC7, MED13L, SETD7, HNRNPU, SFPQ, WDR26, GCN1, NOTCH2, KDM2A, ZNF664, SF1, DCAF16, ERGIC1, CNOT1, MTPN, LARP1, MED13, ATP2A2, TAOK2, PICALM, SNRNP200, PRPF19, INPPL1, MEF2D, KHSRP,
EEF2, ETF1, POM121, XPO1, RPP25, NDUFA9P1, SLC7A1, SBF1, ZDHHC20, ARFGEF2, TNPO2, ASXL1, ARF3, EIF4H, LSM14B, CENPB, DIDO1, APH1A, TASOR2, UBR5, UBE2E1, ZC3H7B, SPECC1L, CPSF7, MCM3AP,
ZC3H11A, U2AF2, ZNF217, MACF1, ARHGEF2, CHD4, MTCL2, MYH9, TATDN2, KPNB1, NACC1, IER5, PBX2, PLCG1, EIF4B, UBTF, UBQLN4, FAM168A, CDC50A, NFE2L1, SRRT, YKT6, ATP11B, ACIN1, UHMK1,
AHNAK, HIPK1, FBXO28, SEC61A1, CMTR1, CSDE1, SMG5, CCDC85C, RAB5B, BPNT2, ATXN2L, SKI, KHNYN, SMG1, NDST1, PIEZO1, SZRD1, FLNA, CCAR2, BNIP3P40, NUMA1, GSK3B, NCOR2, GTF3C4, BRAF,
RAB35, ARHGEF12, ISY1-RAB43, TAF15, SMG7, USP32, MCL1, AC011406.2, SENP3, UGGT1, AP2B1, CLIC4, PRKDC, RAPGEF1, DDX42, SPTAN1, ZDHHC7, ATN1, MAPKAPK2, ARHGEF11, DVL3, LMNB1, NR2C2, NFAT5, ACTR2,
KDM3B, PTPA, CANX, SRF, ANAPC2, OXSR1, HNRNPA3, SEPTIN9, MYO9B, USP7, TRIM25, INTS1, POLR2A, KLF13, FBRS, IGF2R, DLST, RCOR1, SLC25A6P3, SRCAP, FUS, ANKS1A, LRRC59, SLK, ERF,
PPP4R3A, CIC, GSE1, MLEC, ADIPOR2, GATAD2A, PATL1, YBX1, SPTBN1, NXPH4, ADAR, CAMSAP2, ILRUN, SPATA2, AGGF1P2, GTF3C1, GBF1, ATP1A1, PI4KA, EP300, TFDP1, UBE2Z, KIF13A, TMEM127, DNAJC5,
ZNF316, TGOLN2, SREBF2, MYOF, ACTN4, INCENP, ELK4, XPOT, MKI67, CHMP4B, BAG6, CAB39, PKM, BCL9L, BCL2L2, PAK2, FOSL2, TPM4, MEX3C, USP24, AHCYL1, CDKN1B, SCAF1, TOMM20, CHPF2,
EFR3A, CNOT12, NUP205, PTBP1, MINK1, HIRA, NPLOC4, PLEKHM2, ABHD2, BAZ1B, TLN1, DYRK1A, DIP2B, NUP98, FEM1B, ASXL2, GLYR1, UBN1, NSUN2, HECTD1, SMARCD1, MAML1, POM121C, HCFC1, MAPK1

Transcription factor: PURB (purine rich element binding protein B)
